# PMC9238225-12915 2022 1341 MOESM8 ESM.xlsx-salmon TMM EXPR-Additional File 8 Cross-normalized Expression Values For The Visual Gene Dataset And Dn Dc Calculations For The Lens Crystallins

Organism: Homo sapiens
Source: Enrichr library Rummagene signatures
Set type: gene sets mined from supplementary tables of open-access papers
Resource: https://rummagene.com/

Labelled down (141):
ABCA4, AIPL1, ANXA2, ANXA2P2, ARR3, ARRB2, ASL, ATP8A2, AWAT2, BEST1, CABP1, CABP4, CACNA1F, CACNA2D4, CACNB2, CALM1, CDHR1, CIB2, CNGA1, CNGA3, CNGB1, CNGB3, CRABP1, CRX, CRYAA,
CRYAB, CRYBA1, CRYBA2, CRYBA4, CRYBB1, CRYBB2, CRYBB3, CRYGA, CRYGB, CRYGC, CRYGD, CRYGN, CRYL1, CRYM, CRYZ, CRYZL1, DEGS1, DHRS3, DYNLL1, EFHD1, ENO1, GAPDH, GAS6, GNA11, GNAQ,
GNAT1, GNAT2, GNB1, GNB3, GNB5, GNGT1, GNGT2, GRK1, GUCA1A, GUCA1ANB-GUCA1A, GUCA1B, GUCY2D, GUCY2F, IHH, IMPG1, IMPG2, KERA, LRAT, MAFA, MERTK, MFGE8, MYO3A, MYO3B, MYO5A, MYO7A,
MYO9A, NEURL1, NOTCH1, NR2E3, NRL, NXNL2, OTX2, PAX6, PCARE, PDC, PDCL, PDE6A, PDE6B, PDE6C, PDE6G, PDE6H, PGK1, PPEF2, PPP2R1A, PROM1, PRPH2, PTK2, RARA, RARB, RARG,
RAX, RBP1, RBP3, RBP4, RCVRN, RDH10, RDH11, RDH13, RDH14, RDH5, RDH8, REEP6, RGR, RGS11, RGS16, RGS9, RGS9BP, RLBP1, ROM1, RORB, RP1, RP1L1, RP2, RPE65, RPGRIP1,
RRH, RS1, SAG, SIX3, SIX6, SLC24A1, SLC24A2, SLITRK6, SRC, STAT3, STRA6, THRA, THRB, TRIB2, UNC119, USH1C

Study: PMC9238225
